Organism: Homo sapiens
Source: Harmonizome
Statements describing functions of genes distilled from biomedical publications

asp353glu: ADH5, XRCC3
promiscuously: CDKN1A, KCND3, NUP98
cnr1or: CHRNA7, CNR1, COMT
hnenac: SCNN1A, SCNN1B, SCNN1G
hemifusion: CD63, CD9
appsweps1de9: APP, PSEN1
ggtimediated: RALA, RALB
tni: CRP, NPPB, PRKAA1, TNNC1, TNNI1, TNNI3
cbfa2: ITGA2B, ITGB3
photoprotected: CTSK, CTSS, CTSV
naturallyoccurring: ANO1, APP, HSPA5
coumarins: CYP19A1, CYP1B1, CYP2A6
r2tp: CSNK2A1, MTOR, PIH1D1, SMG1, TELO2
atlastin: ATL1, SPAST
y311: IVL, PRKCD
temperaturedriven: MMP2, MMP9
hr1b: PKN1, RHOA
immuneactivated: MT1E, MT1G, MT1H, MT1X
mmp7hbegf: ELN, HBEGF, MMP7
rxraligand: NCOA2, RXRA
multicatalytic: AIMP1, PSMB10
riskreview: CYP2A6, MTHFR, NOS3
gln18: IGF1R, INSR
kiaa1549: BRAF, KIAA1549
  KIAA1549. The protein encoded by this gene belongs to the UPF0606 family. This gene has been found to be fused to the BRAF oncogene in many cases of pilocytic astrocytoma. The fusion results from 2Mb tandem duplications at 7q34. Alternative splicing results in multiple transcript variants. [provided by RefSeq, Oct 2012] (NCBI Entrez Gene Database, 57670)
lufaxin: F10, F2RL1
canril: CDKN2A, CDKN2B
mtorcatalyzed: MTOR, RPTOR
jimt1: CD44, EGFR, ERBB2
nonhepatic: CLDN1, MIR122, PNPLA3, PROS1, SP1
rs2241712: IL13, IL4, TGFB1

Collection: GeneRIF Biological Term Annotations
